Organism: Homo sapiens
Source: Enrichr library DisGeNET
Set type: genes associated with a disease
Resource: https://www.disgenet.org

Genes (65):
CUL7, SLC6A9, FLNB, KANSL1, LETM1, COL12A1, COLEC11, MYH3, SHROOM4, PTRH2, COL6A1, SLC35A3, NSD2, GLI3, CPLX1, CHST3, INPP5K, ARNT2, ADAMTS2, SMOC1, MYH8, CTBP1, SOX9, GPHN, RNU4ATAC,
FIG4, OCRL, COL6A2, GLRA1, CD96, GJA1, CHRNG, MCTP2, FLNA, PUF60, DHCR7, EXOSC3, B3GAT3, TNXB, PYCR1, GDF5, USP9X, HOXA11, EIF2AK3, ALDH18A1, GORAB, B3GALT6, GNPTAB, DYM, SF3B4,
COL2A1, ERCC1, KIF22, COL6A3, POMT2, AARS1, SMARCAL1, RBM8A, SIL1, IFIH1, C12orf57, FGFRL1, GSC, IARS2, ATR

Gene set: Hip Dislocation
